GO term: fatty aldehyde dehydrogenase (NAD+) activity
Species: Sus scrofa
Database: Gene Ontology annotations
Description: Catalysis of the reaction: a fatty aldehyde + H2O + NAD+ = a fatty acid + 2 H+ + NADH.
Identifier: GO:0102673
Synonyms: fatty aldehyde dehydrogenase activity
Parent terms: is a aldehyde dehydrogenase (NAD+) activity
Child terms with annotated genes: long-chain fatty aldehyde dehydrogenase (NAD+) activity (2); medium-chain fatty aldehyde dehydrogenase (NAD+) activity (2)
Aspect: molecular function
Evidence codes: IEA electronic annotation

Genes annotated directly (1):
- ALDH9A1 (aldehyde dehydrogenase 9 family member A1): enables, IEA

Further genes annotated to more specific terms (2):
ADH5 ALDH3A2
